GO term: phosphatidylinositol-4,5-bisphosphate 5-phosphatase activity
Species: Xenopus tropicalis
Database: Gene Ontology annotations
Description: Catalysis of the reaction: 1-phosphatidyl-1D-myo-inositol 4,5-bisphosphate + H2O = 1-phosphatidyl-1D-myo-inositol 4-phosphate + phosphate.
Identifier: GO:0004439
Synonyms: PI(4,5)P2 5-phosphatase activity
Parent terms: is a phosphatidylinositol phosphate 5-phosphatase activity; is a phosphatidylinositol-4,5-bisphosphate phosphatase activity
Aspect: molecular function
Evidence codes: IBA biological aspect of ancestor; IEA electronic annotation

Genes annotated directly (1):
- ocrl (oculocerebrorenal syndrome of Lowe): enables, IEA

Genes annotated directly: enables, IEA; IBA (9):
- inpp5b (inositol polyphosphate-5-phosphatase B)
- inpp5e (inositol polyphosphate-5-phosphatase E)
- inpp5j (inositol polyphosphate-5-phosphatase J)
- inpp5k (inositol polyphosphate-5-phosphatase K)
- LOC101734556 (phosphatidylinositol polyphosphate 5-phosphatase type IV-like)
- LOC101734627 (phosphatidylinositol polyphosphate 5-phosphatase type IV-like)
- LOC116409534 (phosphatidylinositol polyphosphate 5-phosphatase type IV-like)
- synj1 (synaptojanin 1)
- synj2 (synaptojanin 2)

Genes annotated directly: enables, IBA (4):
- LOC101735025 (phosphatidylinositol polyphosphate 5-phosphatase type IV-like)
- emilin2 (elastin microfibril interfacer 2)
- sec16a (SEC16 homolog A, endoplasmic reticulum export factor)
- LOC101731958 (phosphatidylinositol polyphosphate 5-phosphatase type IV-like)
